Disease: primary sclerosing cholangitis
Species: Homo sapiens
Database: Alliance of Genome Resources disease annotations
Description: A sclerosing cholangitis characterized by fibroobliterative inflammation of the biliary tract, leading to cirrhosis and portal hypertension.
Identifier: DOID:0060643
Synonyms: primary sclerosing cholangitides; PSC
Parent terms: is a sclerosing cholangitis
Evidence codes: IAGP association of genotype and phenotype; IEA electronic annotation; IEP expression pattern

Associated genes (11):
- ABCB4 (ATP binding cassette subfamily B member 4): implicated via orthology, IEA based on Abcb4 (Mmu)
- CFTR (CF transmembrane conductance regulator): implicated, IAGP PMID:12783301
- DNASE1 (deoxyribonuclease 1): marker, IEP PMID:28263100
- GNRHR (gonadotropin releasing hormone receptor): marker, IEP PMID:28502477
- HLA-DQB1 (major histocompatibility complex, class II, DQ beta 1): implicated, IAGP PMID:30487703
- KRT18 (keratin 18): marker, IEP PMID:26195313
- MIR155 (microRNA 155): marker, IEP PMID:30653586
- MIR200B (microRNA 200b): marker, IEP PMID:28634212
- TNF (tumor necrosis factor): marker, IEP PMID:9047083
- VDR (vitamin D receptor): marker, IEP PMID:28146070
- VEGFA (vascular endothelial growth factor A): marker, IEP PMID:26615570
